Structure: superior colliculus (part 2 of 3)
Species: Mus musculus
Database: Alliance of Genome Resources curated wild-type expression
Identifier: EMAPA:32869
Parent terms: part of corpora quadrigemina
Aspect: anatomical structure

Genes expressed here, continued:
- Fzd6: (TS22, RNA in situ) PMID:14681479; (TS23, RNA in situ) PMID:21267068
- Fzd7: (TS23, RNA in situ) PMID:21267068; (TS22, RNA in situ) PMID:14681479
- Fzd8: (TS22, RNA in situ) PMID:17953485; (TS22, RNA in situ) PMID:14681479; 1 more
- G3bp1: (TS22, RNA in situ) PMID:14681479
- Gabpa: (TS22, RNA in situ) PMID:14681479
- Gabrb1: (TS22, RNA in situ) PMID:17953485; (TS22, RNA in situ) PMID:14681479
- Gabrb2: (TS22, RNA in situ) PMID:17953485; (TS22, RNA in situ) PMID:14681479
- Gad1 (glutamate decarboxylase 1): (TS26, RNA in situ) PMID:22627282; (TS26, RNA in situ) PMID:37298722; 2 more
- Gad2: (TS22, RNA in situ) PMID:17953485; (TS22, RNA in situ) PMID:14681479
- Gadd45g: (TS22, RNA in situ) PMID:14681479
- Galk1: (TS22, RNA in situ) PMID:14681479
- Galk2 (galactokinase 2): (TS22, RNA in situ) PMID:14681479
- Galnt1: (TS22, RNA in situ) PMID:14681479
- Galnt12: (TS22, RNA in situ) PMID:14681479
- Galnt14: (TS22, RNA in situ) PMID:14681479
- Galnt16: (TS22, RNA in situ) PMID:14681479
- Galnt17: (TS22, RNA in situ) PMID:14681479
- Galnt18 (polypeptide N-acetylgalactosaminyltransferase 18): (TS22, RNA in situ) PMID:14681479
- Galnt3: (TS22, RNA in situ) PMID:14681479
- Gapdh: (TS22, RNA in situ) PMID:14681479
- Gars1: (TS22, RNA in situ) PMID:14681479
- Gart: (TS22, RNA in situ) PMID:14681479
- Gas1: (TS22, RNA in situ) PMID:14681479
- Gas5: (TS22, RNA in situ) PMID:14681479
- Gata1: (TS22, RNA in situ) PMID:14681479
- Gata2: (TS22, RNA in situ) PMID:14681479
- Gata3: (TS22, RNA in situ) PMID:14681479
- Gbgt1 (globoside alpha-1,3-N-acetylgalactosaminyltransferase 1): (TS22, RNA in situ) PMID:14681479
- Gbp2: (TS22, RNA in situ) PMID:14681479
- Gcat: (TS22, RNA in situ) PMID:14681479
- Gch1: (TS22, RNA in situ) PMID:14681479
- Gcnt1: (TS22, RNA in situ) PMID:14681479
- Gdi2: (TS22, RNA in situ) PMID:14681479
- Gfra1 (glial cell line derived neurotrophic factor family receptor alpha 1): (TS26, RNA in situ) PMID:37298722
- Ggt6: (TS22, RNA in situ) PMID:14681479
- Ggt7: (TS22, RNA in situ) PMID:14681479
- Ghitm: (TS22, RNA in situ) PMID:14681479
- Gins1: (TS22, RNA in situ) PMID:14681479
- Gja1: (TS22, RNA in situ) PMID:14681479
- Gldc: (TS22, RNA in situ) PMID:14681479
- Gls: (TS22, RNA in situ) PMID:14681479
- Glul: (TS22, RNA in situ) PMID:14681479
- Gm20186: (TS22, RNA in situ) PMID:14681479
- Gmppb (GDP-mannose pyrophosphorylase B): (TS22, RNA in situ) PMID:14681479
- Gmpr2: (TS22, RNA in situ) PMID:14681479
- Gmps: (TS22, RNA in situ) PMID:14681479
- Gnai2: (TS22, RNA in situ) PMID:14681479
- Gnao1: (TS22, RNA in situ) PMID:14681479
- Gnpat: (TS22, RNA in situ) PMID:14681479
- Gnpnat1 (glucosamine-phosphate N-acetyltransferase 1): (TS22, RNA in situ) PMID:14681479
- Golga4: (TS22, RNA in situ) PMID:14681479
- Got1: (TS22, RNA in situ) PMID:14681479
- Got2: (TS22, RNA in situ) PMID:14681479
- Gpam: (TS22, RNA in situ) PMID:14681479
- Gpd2: (TS22, RNA in situ) PMID:14681479
- Gpi1: (TS22, RNA in situ) PMID:14681479
- Gpr101: (TS22, RNA in situ) PMID:14681479
- Gpr151: (TS26, RNA in situ) PMID:15111018
- Gpr155: (TS28, RNA in situ) PMID:20537985
- Gpr50: (TS28, immunohistochemistry) PMID:22860215
- Gpr88: (TS22, RNA in situ) PMID:14681479
- Gprin1 (G protein-regulated inducer of neurite outgrowth 1): (TS23, RNA in situ) PMID:18729205; (TS25, RNA in situ) PMID:18729205; 1 more
- Gpt: (TS22, RNA in situ) PMID:14681479
- Gpx3 (glutathione peroxidase 3): (TS22, RNA in situ) PMID:14681479
- Gpx6: (TS22, RNA in situ) PMID:14681479
- Gpx8: (TS22, RNA in situ) PMID:14681479
- Gria1: (TS22, RNA in situ) PMID:14681479; (TS22, RNA in situ) PMID:17953485
- Grik1: (TS22, RNA in situ) PMID:14681479
- Grin1: (TS22, RNA in situ) PMID:14681479; (TS22, RNA in situ) PMID:17953485
- Grm1: (TS22, RNA in situ) PMID:17953485; (TS22, RNA in situ) PMID:14681479
- Grm3: (TS22, RNA in situ) PMID:14681479; (TS22, RNA in situ) PMID:17953485
- Grn: (TS28, immunohistochemistry) PMID:20737593; (TS28, knock-in reporter) PMID:20737593
- Gsk3b: (TS23, RNA in situ) PMID:21267068
- Gsta1: (TS22, RNA in situ) PMID:14681479
- Gsta13: (TS22, RNA in situ) PMID:14681479
- Gsta2: (TS22, RNA in situ) PMID:14681479
- Gsta4: (TS22, RNA in situ) PMID:14681479
- Gstm2: (TS22, RNA in situ) PMID:14681479
- Gstm5: (TS22, RNA in situ) PMID:14681479
- Gstm7: (TS22, RNA in situ) PMID:14681479
- Gstp1: (TS22, RNA in situ) PMID:14681479
- Gsx1: (TS22, RNA in situ) PMID:14681479
- Gtf2e1: (TS22, RNA in situ) PMID:14681479
- Gtf2ird1: (TS28, knock-in reporter) PMID:17239664; (TS26, knock-in reporter) PMID:17239664; 1 more
- Gtf3c2: (TS22, RNA in situ) PMID:14681479
- Gucy1a1: (TS22, RNA in situ) PMID:14681479
- Guk1: (TS22, RNA in situ) PMID:14681479
- Gusb (glucuronidase, beta): (TS22, RNA in situ) PMID:14681479
- Gys1: (TS22, RNA in situ) PMID:14681479
- H2bc4: (TS22, RNA in situ) PMID:14681479
- Hadha: (TS22, RNA in situ) PMID:14681479
- Hagh: (TS22, RNA in situ) PMID:14681479
- Hand1: (TS22, RNA in situ) PMID:14681479
- Hap1: (TS22, RNA in situ) PMID:14681479; (TS25, RNA in situ) PMID:10713390
- Hars1: (TS22, RNA in situ) PMID:14681479
- Haus6: (TS22, RNA in situ) PMID:14681479
- Hbp1: (TS23, RNA in situ) PMID:21267068
- Hecw1: (TS22, RNA in situ) PMID:14681479
- Hes3: (TS22, RNA in situ) PMID:14681479
- Hes6 (hairy and enhancer of split 6): (TS22, RNA in situ) PMID:14681479
- Hexb: (TS22, RNA in situ) PMID:14681479
- Hgd: (TS22, RNA in situ) PMID:14681479
- Hip1r: (TS23, RNA in situ) PMID:24712472; (TS25, RNA in situ) PMID:24712472
- Hipk2: (TS22, RNA in situ) PMID:14681479
- Hk1: (TS22, RNA in situ) PMID:14681479; (TS22, RNA in situ) PMID:17626619
- Hk2: (TS22, RNA in situ) PMID:14681479
- Hlf: (TS22, RNA in situ) PMID:14681479
- Hmgcll1: (TS22, RNA in situ) PMID:14681479
- Hmgcs1: (TS22, RNA in situ) PMID:14681479
- Hmgcs2: (TS22, RNA in situ) PMID:14681479
- Hmgn1: (TS22, RNA in situ) PMID:14681479
- Hnf1b: (TS22, RNA in situ) PMID:14681479
- Hnf4a: (TS22, RNA in situ) PMID:14681479
- Hnrnpdl: (TS22, RNA in situ) PMID:14681479
- Homer1: (TS22, RNA in situ) PMID:14681479
- Hoxa2: (TS22, RNA in situ) PMID:14681479
- Hoxd11: (TS22, RNA in situ) PMID:14681479
- Hpgds: (TS22, RNA in situ) PMID:14681479
- Hs3st2: (TS22, RNA in situ) PMID:14681479
- Hs3st3a1: (TS22, RNA in situ) PMID:14681479
- Hs3st3b1: (TS22, RNA in situ) PMID:14681479
- Hs6st1: (TS22, RNA in situ) PMID:14681479
- Hsd11b2: (TS22, RNA in situ) PMID:14681479
- Hsd17b10: (TS22, RNA in situ) PMID:14681479
- Hsd17b4: (TS22, RNA in situ) PMID:14681479
- Hsd3b1: (TS22, RNA in situ) PMID:14681479
- Hsd3b4: (TS22, RNA in situ) PMID:14681479
- Hsd3b6: (TS22, RNA in situ) PMID:14681479
- Hsd3b8: (TS22, RNA in situ) PMID:14681479
- Hsd3b9: (TS22, RNA in situ) PMID:14681479
- Hspb7: (TS22, RNA in situ) PMID:14681479
- Hspb8: (TS22, RNA in situ) PMID:14681479
- Iars1: (TS22, RNA in situ) PMID:14681479
- Iars2: (TS22, RNA in situ) PMID:14681479
- Icmt: (TS22, RNA in situ) PMID:14681479
- Id2: (TS24, RNA in situ) PMID:7637581
- Ide: (TS22, RNA in situ) PMID:14681479
- Idh1: (TS22, RNA in situ) PMID:14681479
- Idh2: (TS22, RNA in situ) PMID:14681479
- Idh3a (isocitrate dehydrogenase 3 (NAD+) alpha): (TS22, RNA in situ) PMID:14681479
- Idi1: (TS22, RNA in situ) PMID:14681479
- Ifit1: (TS22, RNA in situ) PMID:14681479
- Ifnar1: (TS22, RNA in situ) PMID:14681479
- Ifngr2: (TS22, RNA in situ) PMID:14681479
- Igf2: (TS22, RNA in situ) PMID:14681479
- Igfbpl1: (TS22, RNA in situ) PMID:17953485; (TS22, RNA in situ) PMID:14681479; 1 more
- Il10rb: (TS22, RNA in situ) PMID:14681479
- Impa1: (TS22, RNA in situ) PMID:14681479
- Impdh2 (inosine monophosphate dehydrogenase 2): (TS22, RNA in situ) PMID:14681479
- Inmt: (TS22, RNA in situ) PMID:14681479
- Inpp4b: (TS22, RNA in situ) PMID:14681479
- Inppl1: (TS22, RNA in situ) PMID:14681479
- Invs: (TS23, RNA in situ) PMID:21267068
- Ip6k1: (TS22, RNA in situ) PMID:14681479
- Ip6k2: (TS22, RNA in situ) PMID:14681479
- Irx1: (TS22, RNA in situ) PMID:14681479
- Irx2: (TS22, RNA in situ) PMID:14681479
- Irx3: (TS22, RNA in situ) PMID:14681479
- Isl1: (TS22, RNA in situ) PMID:14681479
- Islr2: (TS22, RNA in situ) PMID:14681479
- Itga3: (TS22, RNA in situ) PMID:14681479
- Itga4: (TS22, RNA in situ) PMID:14681479
- Itpa: (TS22, RNA in situ) PMID:14681479
- Itsn1: (TS22, RNA in situ) PMID:14681479
- Ivd: (TS22, RNA in situ) PMID:14681479
- Jam2: (TS22, RNA in situ) PMID:14681479
- Jarid2: (TS22, RNA in situ) PMID:14681479
- Jmjd7: (TS22, RNA in situ) PMID:14681479
- Jph3: (TS28, RNA in situ) PMID:14559359
- Jph4: (TS28, RNA in situ) PMID:14559359
- Jun: (TS22, RNA in situ) PMID:14681479
- Jund: (TS22, RNA in situ) PMID:14681479
- Kars1: (TS22, RNA in situ) PMID:14681479
- Kcna1: (TS22, RNA in situ) PMID:9671659; (TS25, RNA in situ) PMID:9671659
- Kcnip1: (TS28, RT-PCR) PMID:16112838; (TS28, RNA in situ) PMID:16112838
- Kcnip2: (TS28, RT-PCR) PMID:16112838; (TS28, RNA in situ) PMID:16112838
- Kcnip3: (TS28, RNA in situ) PMID:16112838; (TS28, RT-PCR) PMID:16112838
- Kcnip4: (TS28, RT-PCR) PMID:16112838; (TS28, RNA in situ) PMID:16112838
- Kcnj15: (TS22, RNA in situ) PMID:14681479
- Kcnj6: (TS22, RNA in situ) PMID:14681479; (TS22, RNA in situ) PMID:17953485
- Kdm1b: (TS22, RNA in situ) PMID:14681479
- Kif11: (TS22, RNA in situ) PMID:14681479
- Kif15: (TS22, RNA in situ) PMID:14681479
- Kif4: (TS22, RNA in situ) PMID:14681479
- Kif5a: (TS22, RNA in situ) PMID:14681479
- Kif5b: (TS22, RNA in situ) PMID:14681479
- Kifc1: (TS22, RNA in situ) PMID:14681479
- Kifc2: (TS22, RNA in situ) PMID:14681479
- Kifc5b (kinesin family member C5B): (TS22, RNA in situ) PMID:14681479
- Kirrel1: (TS22, RNA in situ) PMID:22205279
- Kirrel3: (TS27, RNA in situ) PMID:18022324
- Kit: (TS28, RNA in situ) PMID:1811937
- Kitl: (TS22, RNA in situ) PMID:14681479; (TS28, RNA in situ) PMID:1811937
- Klf13: (TS22, RNA in situ) PMID:14681479
- Kmt2d: (TS22, RNA in situ) PMID:14681479
- Kmt2e (lysine (K)-specific methyltransferase 2E): (TS22, RNA in situ) PMID:14681479
- Kmt5c: (TS22, RNA in situ) PMID:14681479
- Kpna2: (TS22, RNA in situ) PMID:14681479
- Kpna4: (TS22, RNA in situ) PMID:14681479
- Kremen1: (TS22, RNA in situ) PMID:14681479; (TS23, RNA in situ) PMID:21267068
- Kyat1: (TS22, RNA in situ) PMID:14681479
- L1cam: (TS22, immunohistochemistry) PMID:17131403; (TS22, RNA in situ) PMID:14681479
- Lalba: (TS22, RNA in situ) PMID:14681479
- Lamc1: (TS22, RNA in situ) PMID:14681479
- Lancl1 (LanC (bacterial lantibiotic synthetase component C)-like 1): (TS22, RNA in situ) PMID:14681479
- Lap3: (TS22, RNA in situ) PMID:14681479
- Lars1: (TS22, RNA in situ) PMID:14681479
- Ldb1: (TS23, RNA in situ) PMID:21267068
- Ldb3: (TS22, RNA in situ) PMID:14681479
- Ldha: (TS22, RNA in situ) PMID:14681479
- Ldhc: (TS22, RNA in situ) PMID:14681479
- Lef1 (lymphoid enhancer binding factor 1): (TS23, RNA in situ) PMID:21267068; (TS22, RNA in situ) PMID:14681479
- Lepr: (TS26, RNA in situ) PMID:10854577; (TS27, RNA in situ) PMID:10854577; 1 more
- Lhx1: (TS22, RNA in situ) PMID:14681479; (TS22, RNA in situ) PMID:17953485
- Lhx2: (TS23, RNA in situ) PMID:37298722; (TS22, RNA in situ) PMID:17953485; 2 more
- Lhx3: (TS22, RNA in situ) PMID:14681479
- Lhx4 (LIM homeobox protein 4): (TS22, RNA in situ) PMID:14681479
- Lhx5: (TS23, RNA in situ) PMID:37298722; (TS22, RNA in situ) PMID:37298722; 2 more
- Lhx9: (TS22, RNA in situ) PMID:14681479; (TS22, RNA in situ) PMID:17953485; 1 more
- Lig1: (TS22, RNA in situ) PMID:14681479
- Lingo1: (TS28, immunohistochemistry) PMID:18186492; (TS27, immunohistochemistry) PMID:18186492; 1 more
- Lipg: (TS22, RNA in situ) PMID:14681479
- Lix1: (TS22, RNA in situ) PMID:14681479
- Llgl1: (TS22, RNA in situ) PMID:14681479
- Lmo1: (TS22, RNA in situ) PMID:14681479
- Lmo2: (TS22, RNA in situ) PMID:14681479
- Lmo4: (TS25, RNA in situ) PMID:10512198
- Lmx1b: (TS22, RNA in situ) PMID:14681479
- Lpl: (TS22, RNA in situ) PMID:14681479
- Lrig1: (TS22, RNA in situ) PMID:14681479
- Lrp5: (TS22, RNA in situ) PMID:17953485; (TS22, RNA in situ) PMID:14681479; 1 more
- Lrrc3: (TS22, RNA in situ) PMID:14681479
- Lsamp: (TS22, RNA in situ) PMID:14681479; (TS28, knock-in reporter) PMID:24633737
- Lss: (TS22, RNA in situ) PMID:14681479
- Lynx1: (TS22, RNA in situ) PMID:14681479
- Lztr1: (TS22, RNA in situ) PMID:14681479
- Macroh2a1: (TS22, RNA in situ) PMID:14681479
- Mafb: (TS22, RNA in situ) PMID:14681479
- Mafg: (TS22, RNA in situ) PMID:14681479
- Mageh1: (TS22, RNA in situ) PMID:14681479
- Man1a2: (TS22, RNA in situ) PMID:14681479
- Man2b1: (TS22, RNA in situ) PMID:14681479
- Mansc1: (TS22, RNA in situ) PMID:14681479
- Maoa: (TS22, RNA in situ) PMID:14681479
- Map2k2: (TS22, RNA in situ) PMID:14681479
- Map2k3: (TS22, RNA in situ) PMID:14681479
- Map2k4: (TS22, RNA in situ) PMID:14681479
- Map2k6 (mitogen-activated protein kinase kinase 6): (TS22, RNA in situ) PMID:14681479
- Map3k12: (TS22, RNA in situ) PMID:14681479
- Map3k14: (TS22, RNA in situ) PMID:14681479
- Map3k2: (TS22, RNA in situ) PMID:14681479
- Map3k5: (TS22, RNA in situ) PMID:14681479
- Map3k7cl: (TS22, RNA in situ) PMID:14681479
- Map4k3: (TS22, RNA in situ) PMID:14681479
- Mapk1: (TS22, RNA in situ) PMID:14681479
- Mapk10: (TS23, RNA in situ) PMID:21267068
- Mapk3: (TS22, RNA in situ) PMID:14681479
- Mapk6: (TS22, RNA in situ) PMID:14681479
- Mapk8: (TS23, RNA in situ) PMID:21267068
- Mapk8ip2: (TS22, RNA in situ) PMID:14681479
- Mapk9: (TS23, RNA in situ) PMID:21267068
- Marcksl1: (TS22, RNA in situ) PMID:14681479
- Mars1: (TS22, RNA in situ) PMID:14681479
- Mau2 (MAU2 sister chromatid cohesion factor): (TS22, RNA in situ) PMID:14681479
- Maz: (TS22, RNA in situ) PMID:14681479
- Mboat7: (TS22, RNA in situ) PMID:14681479
- Mccc1: (TS22, RNA in situ) PMID:14681479
- Mcm5: (TS22, RNA in situ) PMID:14681479
- Mcm7: (TS22, RNA in situ) PMID:14681479
- Mdh1: (TS22, RNA in situ) PMID:14681479
- Mdh2: (TS22, RNA in situ) PMID:14681479
- Mdk: (TS22, RNA in situ) PMID:14681479
- Me1 (malic enzyme 1, NADP(+)-dependent, cytosolic): (TS22, RNA in situ) PMID:14681479
- Me2 (malic enzyme 2, NAD(+)-dependent, mitochondrial): (TS22, RNA in situ) PMID:14681479
- Mecom: (TS22, RNA in situ) PMID:14681479
- Mecp2: (TS22, RNA in situ) PMID:14681479; (TS28, RNA in situ) PMID:15780747
- Med1: (TS25, RNA in situ) PMID:12270043; (TS28, RNA in situ) PMID:12270043; 3 more
- Med14: (TS22, RNA in situ) PMID:14681479
- Mef2a (myocyte enhancer factor 2A): (TS28, immunohistochemistry) PMID:9013788
- Megf9 (multiple EGF-like-domains 9): (TS27, immunohistochemistry) PMID:16981854; (TS26, immunohistochemistry) PMID:16981854; 1 more
- Meis2: (TS22, RNA in situ) PMID:37298722; (TS22, RNA in situ) PMID:14681479; 1 more
- Melk: (TS22, RNA in situ) PMID:14681479
- Memo1: (TS22, RNA in situ) PMID:14681479
- Mfng: (TS22, RNA in situ) PMID:14681479
- Mgat3: (TS22, RNA in situ) PMID:14681479
- Mgat4b: (TS22, RNA in situ) PMID:14681479
- Mgll: (TS22, RNA in situ) PMID:21345367
- Mgst1: (TS22, RNA in situ) PMID:14681479
- Mid2: (TS22, RNA in situ) PMID:14681479
- Mif: (TS22, RNA in situ) PMID:14681479
- Mir9-2hg: (TS22, RNA in situ) PMID:14681479
- Mirlet7d: (TS27, RNA in situ) PMID:31653921; (TS24, RNA in situ) PMID:31653921
- Mitf: (TS23, RNA in situ) PMID:21267068
- Mki67: (TS22, RNA in situ) PMID:14681479
- Mknk1: (TS22, RNA in situ) PMID:14681479
- Mlycd: (TS22, RNA in situ) PMID:14681479
- Mmp15: (TS22, RNA in situ) PMID:14681479
- Mpl: (TS26, immunohistochemistry) PMID:20667107; (TS27, immunohistochemistry) PMID:20667107; 1 more
- Msmo1: (TS22, RNA in situ) PMID:14681479
- mt-Atp6: (TS22, RNA in situ) PMID:14681479
- mt-Co3 (cytochrome c oxidase III, mitochondrial): (TS22, RNA in situ) PMID:14681479
- Mtap: (TS22, RNA in situ) PMID:14681479
- Mtcl3: (TS22, RNA in situ) PMID:14681479
- Mtf2: (TS22, RNA in situ) PMID:14681479
- Mthfd1: (TS22, RNA in situ) PMID:14681479
- Mthfd2: (TS22, RNA in situ) PMID:14681479
- Mthfr: (TS22, RNA in situ) PMID:14681479
- Mthfs: (TS22, RNA in situ) PMID:14681479
- Mthfsl (5, 10-methenyltetrahydrofolate synthetase-like): (TS22, RNA in situ) PMID:14681479
- Mtmr1: (TS22, RNA in situ) PMID:14681479
- Mtmr3: (TS22, RNA in situ) PMID:14681479
- Mtmr6: (TS22, RNA in situ) PMID:14681479
- Mtmr7: (TS22, RNA in situ) PMID:14681479
- Mtpn: (TS22, RNA in situ) PMID:14681479
- Mupc: (TS22, RNA in situ) PMID:14681479
- Mvk: (TS22, RNA in situ) PMID:14681479
- Mxd1: (TS22, RNA in situ) PMID:14681479
- Mybbp1a: (TS22, RNA in situ) PMID:14681479
- Mylip: (TS22, RNA in situ) PMID:14681479
- Myoc: (TS28, RNA in situ) PMID:10320784
- Nars1: (TS22, RNA in situ) PMID:14681479
- Ncam2: (TS22, RNA in situ) PMID:14681479
- Ncf1: (TS22, RNA in situ) PMID:14681479
- Ncoa6: (TS22, RNA in situ) PMID:14681479
- Ncor1: (TS22, RNA in situ) PMID:14681479
- Ndel1: (TS22, RNA in situ) PMID:14681479
- Ndn: (TS22, RNA in situ) PMID:14681479
- Ndrg2: (TS22, RNA in situ) PMID:14681479
- Ndst3 (N-deacetylase/N-sulfotransferase (heparan glucosaminyl) 3): (TS22, RNA in situ) PMID:14681479
- Ndufa10: (TS22, RNA in situ) PMID:14681479
- Ndufa13: (TS22, RNA in situ) PMID:14681479
- Ndufa2: (TS22, RNA in situ) PMID:14681479
- Ndufa6: (TS22, RNA in situ) PMID:14681479
- Ndufs1: (TS22, RNA in situ) PMID:14681479
- Ndufs2 (NADH:ubiquinone oxidoreductase core subunit S2): (TS22, RNA in situ) PMID:14681479
- Negr1 (neuronal growth regulator 1): (TS22, RNA in situ) PMID:14681479
- Nek6: (TS22, RNA in situ) PMID:14681479
- Nek7: (TS28, RNA in situ) PMID:11744387
- Neo1: (TS22, RNA in situ) PMID:14681479
- Neurod1: (TS22, RNA in situ) PMID:14681479; (TS22, RNA in situ) PMID:17953485
- Neurod4: (TS22, RNA in situ) PMID:17953485; (TS22, RNA in situ) PMID:14681479
- Neurod6: (TS22, RNA in situ) PMID:17953485; (TS22, RNA in situ) PMID:14681479
- Neurog1: (TS22, RNA in situ) PMID:14681479; (TS22, RNA in situ) PMID:17953485
- Neurog2 (neurogenin 2): (TS22, RNA in situ) PMID:14681479; (TS22, RNA in situ) PMID:17953485
- Neurog3: (TS22, RNA in situ) PMID:14681479
- Nf2: (TS22, RNA in situ) PMID:14681479
- Nfat5: (TS23, RNA in situ) PMID:21267068
- Nfatc2: (TS23, RNA in situ) PMID:21267068
- Nfe2l2: (TS22, RNA in situ) PMID:14681479
- Nfia: (TS22, RNA in situ) PMID:14681479
- Nfib: (TS22, RNA in situ) PMID:14681479
- Nfix: (TS22, RNA in situ) PMID:14681479
- Nfrkb: (TS22, RNA in situ) PMID:14681479
- Ngfr: (TS22, RNA in situ) PMID:14681479
- Nipbl: (TS22, RNA in situ) PMID:14681479
- Nkain4: (TS22, RNA in situ) PMID:14681479
- Nkd1: (TS23, RNA in situ) PMID:21267068
- Nkx2-1: (TS22, RNA in situ) PMID:14681479
- Nkx2-4: (TS22, RNA in situ) PMID:14681479
- Nkx3-2: (TS22, RNA in situ) PMID:14681479
- Nme1 (NME/NM23 nucleoside diphosphate kinase 1): (TS22, RNA in situ) PMID:14681479; (TS27, RNA in situ) PMID:17033939
- Nme6: (TS22, RNA in situ) PMID:14681479
- Nmnat2: (TS22, RNA in situ) PMID:14681479
- Nos1: (TS25, immunohistochemistry) PMID:22262671; (TS27, immunohistochemistry) PMID:22262671; 3 more
- Nos3 (nitric oxide synthase 3, endothelial cell): (TS22, RNA in situ) PMID:14681479
- Notch3: (TS22, RNA in situ) PMID:14681479
- Nova1: (TS27, immunohistochemistry) PMID:9789075; (TS28, RT-PCR) PMID:22258141
- Npas1: (TS28, RNA in situ) PMID:9012850
- Npnt: (TS24, RNA in situ) PMID:11546798
- Npr2: (TS22, RNA in situ) PMID:14681479
- Npy (neuropeptide Y): (TS22, RNA in situ) PMID:37298722
- Nr1d2 (nuclear receptor subfamily 1, group D, member 2): (TS22, RNA in situ) PMID:14681479
- Nr2e1: (TS22, RNA in situ) PMID:17953485; (TS22, RNA in situ) PMID:14681479
- Nr5a2: (TS22, RNA in situ) PMID:14681479
- Nrcam: (TS22, RNA in situ) PMID:14681479
- Nrg1: (TS26, RNA in situ) PMID:9342050
- Nrip1: (TS22, RNA in situ) PMID:14681479
- Nrp2: (TS28, RNA in situ) PMID:20006658; (TS23, RNA in situ) PMID:20006658
- Nrtn: (TS22, RNA in situ) PMID:14681479
- Nsdhl: (TS27, immunohistochemistry) PMID:19631568; (TS22, RNA in situ) PMID:14681479
- Nsf: (TS22, RNA in situ) PMID:14681479
- Nt5c2: (TS22, RNA in situ) PMID:14681479
- Nt5c3: (TS22, RNA in situ) PMID:14681479
- Nt5m: (TS22, RNA in situ) PMID:14681479
- Ntan1: (TS22, RNA in situ) PMID:14681479
- Ntm: (TS22, RNA in situ) PMID:14681479
- Ntng1: (TS27, RNA in situ) PMID:11804778
- Ntng2: (TS27, RNA in situ) PMID:11804778
- Ntrk3: (TS22, RNA in situ) PMID:14681479
- Nudc: (TS22, RNA in situ) PMID:14681479
- Nudt2: (TS22, RNA in situ) PMID:14681479
- Nudt21 (nudix hydrolase 21): (TS22, RNA in situ) PMID:14681479
- Nudt5 (nudix hydrolase 5): (TS22, RNA in situ) PMID:14681479
- Nuf2: (TS22, RNA in situ) PMID:14681479
- Oat: (TS22, RNA in situ) PMID:14681479
- Ocln: (TS22, RNA in situ) PMID:14681479
- Odc1: (TS22, RNA in situ) PMID:14681479
- Ogdh: (TS22, RNA in situ) PMID:14681479
- Ogt: (TS22, RNA in situ) PMID:14681479
- Olfm1: (TS24, RNA in situ) PMID:15927402
- Onecut3: (TS22, RNA in situ) PMID:14681479
- Os9 (amplified in osteosarcoma): (TS22, RNA in situ) PMID:14681479
- Otud6b: (TS28, knock-in reporter) PMID:28343629
- Otx1: (TS22, RNA in situ) PMID:17953485; (TS22, RNA in situ) PMID:14681479
- Otx2: (TS22, RNA in situ) PMID:37298722; (TS22, RNA in situ) PMID:14681479; 9 more
- P3h4: (TS22, RNA in situ) PMID:14681479
- Pafah1b1: (TS22, RNA in situ) PMID:14681479
- Pafah1b2: (TS22, RNA in situ) PMID:14681479
- Pafah1b3: (TS22, RNA in situ) PMID:14681479
- Pak1: (TS22, RNA in situ) PMID:14681479
- Pak4: (TS22, RNA in situ) PMID:14681479
- Pank3: (TS22, RNA in situ) PMID:14681479
- Papola: (TS22, RNA in situ) PMID:14681479
- Parva: (TS22, RNA in situ) PMID:14681479
- Parvb: (TS22, RNA in situ) PMID:14681479
- Patz1: (TS22, RNA in situ) PMID:14681479
- Pax3: (TS26, immunohistochemistry) PMID:16316407
- Pax6: (TS28, knock-in reporter) PMID:12223410
- Pax7: (TS22, RNA in situ) PMID:14681479; (TS22, RNA in situ) PMID:17953485
- Paxbp1: (TS22, RNA in situ) PMID:14681479
- Pbk: (TS22, RNA in situ) PMID:14681479
- Pcbp3: (TS22, RNA in situ) PMID:14681479
- Pcca: (TS22, RNA in situ) PMID:14681479
- Pcdh17: (TS22, RNA in situ) PMID:14681479
- Pcdh9: (TS22, RNA in situ) PMID:14681479
- Pcdha: (TS22, RNA in situ) PMID:14681479
- Pcdhg: (TS22, RNA in situ) PMID:14681479
- Pck2: (TS22, RNA in situ) PMID:14681479
- Pcp4: (TS22, RNA in situ) PMID:14681479; (TS22, RNA in situ) PMID:12609609; 2 more
- Pcp4l1: (TS28, RNA in situ) PMID:15053978
- Pcsk1: (TS22, RNA in situ) PMID:14681479
- Pcsk1n: (TS22, RNA in situ) PMID:14681479
- Pcx: (TS22, RNA in situ) PMID:14681479
- Pcyt1a: (TS22, RNA in situ) PMID:14681479
- Pcyt1b: (TS22, RNA in situ) PMID:14681479
- Pcyt2: (TS22, RNA in situ) PMID:14681479
- Pde1a: (TS22, RNA in situ) PMID:14681479
- Pde1b: (TS22, RNA in situ) PMID:14681479; (TS22, RNA in situ) PMID:17953485
- Pde2a: (TS22, RNA in situ) PMID:14681479
- Pde4a: (TS22, RNA in situ) PMID:14681479
- Pde4b (phosphodiesterase 4B, cAMP specific): (TS22, RNA in situ) PMID:14681479
- Pde4d: (TS22, RNA in situ) PMID:14681479
- Pde4dip: (TS22, RNA in situ) PMID:14681479
- Pde5a: (TS22, RNA in situ) PMID:14681479
- Pde6d: (TS22, RNA in situ) PMID:14681479
- Pde7a: (TS22, RNA in situ) PMID:14681479
- Pde8b: (TS22, RNA in situ) PMID:14681479
- Pde9a: (TS22, RNA in situ) PMID:14681479
- Pdha1: (TS22, RNA in situ) PMID:14681479
- Pdha2: (TS22, RNA in situ) PMID:14681479
- Pdhb: (TS22, RNA in situ) PMID:14681479
- Pdk3: (TS22, RNA in situ) PMID:14681479
- Pds5a: (TS22, RNA in situ) PMID:14681479
- Pds5b: (TS22, RNA in situ) PMID:14681479
- Pdxk: (TS22, RNA in situ) PMID:14681479
- Pdxp: (TS22, RNA in situ) PMID:14681479
- Peg12: (TS23, RNA in situ) PMID:21267068
- Penk: (TS22, RNA in situ) PMID:14681479
- Per1: (TS28, western) PMID:41501308
- Per2: (TS22, RNA in situ) PMID:14681479
- Pex14: (TS22, RNA in situ) PMID:14681479
- Pfkfb2: (TS22, RNA in situ) PMID:14681479
- Pfkfb3 (6-phosphofructo-2-kinase/fructose-2,6-biphosphatase 3): (TS22, RNA in situ) PMID:14681479
- Pfkfb4: (TS22, RNA in situ) PMID:14681479
- Pfkl: (TS22, RNA in situ) PMID:14681479
- Pfkm: (TS22, RNA in situ) PMID:14681479
- Pfkp: (TS22, RNA in situ) PMID:14681479
- Pgam1: (TS22, RNA in situ) PMID:14681479
- Pgam2: (TS22, RNA in situ) PMID:14681479
- Pgghg: (TS22, RNA in situ) PMID:14681479
- Pgk1: (TS22, RNA in situ) PMID:14681479
- Pgm2l1: (TS22, RNA in situ) PMID:14681479
- Pgrmc1: (TS22, RNA in situ) PMID:14681479
- Phb2 (prohibitin 2): (TS22, RNA in situ) PMID:14681479
- Phc1: (TS22, RNA in situ) PMID:14681479
- Phf2: (TS22, RNA in situ) PMID:14681479
- Phgdh: (TS22, RNA in situ) PMID:14681479
- Phpt1: (TS22, RNA in situ) PMID:14681479
- Phyh: (TS22, RNA in situ) PMID:14681479
- Pi4k2a (phosphatidylinositol 4-kinase type 2 alpha): (TS22, RNA in situ) PMID:14681479
- Pi4ka: (TS22, RNA in situ) PMID:14681479
- Pigp: (TS22, RNA in situ) PMID:14681479
- Pigq (phosphatidylinositol glycan anchor biosynthesis, class Q): (TS22, RNA in situ) PMID:14681479
